Organism: Mus musculus
Source: MSigDB 2026.2.Mm, GO biological process

Members (30):
Oas1a, Adipoq, Trpv4, C1qtnf3, Mcoln2, Cd24a, Kcnn4, Il1b, Gstp2, Camp, Syk, Twist1, Oas3, Gstp3, Clec7a, Cd84, Apod, Oas1f, Oas1e, Erbin, Ager, Hmgb1, Nr1h4, Oas1c, Gstp1,
Nod2, Oas1h, Socs5, Oas1d, Selenok

Set: GOBP_MONOCYTE_CHEMOTACTIC_PROTEIN_1_PRODUCTION
monocyte chemotactic protein-1 production
Exact source: GO:0071605
